Organism: Homo sapiens
Source: Harmonizome dataset CCLE Cell Line Gene Expression Profiles
Set type: cell line
Association: gene-cell line associations by differential expression of gene across cell lines
Measurement: gene expression by microarray

High expression (385):
PCDHB15, FIBCD1, POGLUT2, TM2D2, NMB, TLR3, DMGDH, BCAR1, PGRMC2, EGLN3, MAP7D3, HELZ2, LOC253044, C5orf46, CCDC127, SLC6A3, BHMT, PDE11A, SHFL, TBC1D9B, LOC100507487, TRIM21, IFNA16, TSPAN2, GIT2,
DIP2C-AS1, FAM149A, TMEM140, LOC100506498, ANGPTL4, RIGI, IRF7, CEACAM19, HLA-J, NR3C1, CTSO, FAM13A, IFIT5, CARD10, CERS5, IFI44L, OR5E1P, DORIP1, RDH13, NEBL, RSAD2, EDN1, ADAMTSL3, SNX33, MPPE1,
ADAMTS15, PARP10, SHB, SP100, STARD6, GALNT14, TMEM91, ARHGEF28, GAS2L3, NTM, IFIT1, IFT74, ACADL, DPY19L2, CA12, KALRN, CRISPLD2, LOXL2, TRIM14, CDK18, TAP1, C5orf15, NOG, CNEP1R1, ENPEP,
MTCL1, CLK4, VLDLR, SH3BP5L, TRPC4, TGFA, EFNA5, RUSC2, OAS1, LOC100652911, CMPK2, PML, RBM43, TNFSF12, PCDHGB7, MAP3K7CL, RGS9, TMEM217, MIR3936HG, WWC2, IFI44, TNFAIP6, VCAN, SULT1C4, CCDC107,
ARRDC3, ZNF281, EDIL3, BIVM, SP110, CSNK1G2-AS1, TRIM55, MYL12A, LOC692247, MYBL1, GBP1, MOAP1, PARP9, OPN3, SLC15A4, TUFT1, TTLL6, COL4A1, GATM, TYMP, CHML, ABL1, LINC00477, TRIM78P, NDST1,
PCNX2, NOL3, ZNF561, HLA-G, ZNF205, KRTAP5-9, PMCHL2, UBA6, PCDHA6, KRTAP4-11, EGLN1, IFI35, BEND7, SPAG17, DEPP1, PDLIM7, UNC5CL, SMAD7, BOK, BHMT2, SMYD2, PFKFB3, TMEM92, NTPCR, LATS2,
STK17A, BATF2, PELO, GBP3, GLIPR1, LOC100507311, RRAGA, ADORA2A-AS1, PFKP, SPINK13, MX1, TMEM44, DHX58, IFIH1, LYPLAL1, BMP1, KIF2B, FAT4, PCDHB18P, CYB5A, NME5, ZFP2, RAB9B, HLA-E, SPATA18,
DAPK3, SNX19, TRIM5, MAN2A1, PSORS1C3, TMCC1, IKBIP, RNASET2, COXFA4L3, SNAPC1, HTRA4, TCTN1, PLSCR2, CHMP5, EDN2, LGALS3BP, SYT13, TTC41P, SEMA5B, HTR3B, CFLAR, TLCD4, KRTAP9-9, GADD45B, PPP1R3C,
PAX2, LOX, BTN3A1, NSAP11, GLIPR2, HERC5, FARP1, HLA-F, CELSR1, ZNF354A, IFIT3, APOBEC3F, HBEGF, UBE2L6, ADAM9, RNF149, SEMA4F, IL15, FAM174A, ANKRA2, ATP11A, CNDP2, ZNF546, DUSP1, TIPARP-AS1,
F2R, LINC00487, PLSCR1, UPB1, CCNYL2, PLIN2, GNB5, WDFY3, ZBBX, C1QL1, KCTD4, CA9, TAGLN, RAB42, SPTLC2, ADORA1, TRADD, PAM, QRFPR, CTNNA1, TNFAIP1, IFI6, PLOD2, LGALS9, DTX3L,
KLHDC7A, BICD1, DERA, TRAM1L1, LOC100506331, SNX6, ZNFX1, PAWR, SHISA9, MAGEE2, LBH, LOC151760, TCN2, ELOVL7, ELFN2, IFI27, CDKL2, IL6, PDLIM5, LAP3, TGM2, CIMAP3, ARK2N, HLA-B, OAS3,
RBCK1, ZNF717, ANKRD13A, LOC401176, CCDC148, SARAF, NUAK1, NATD1, ABRA, TRIM6, PIGG, PCDHB12, FAM177A1, TMEM232, ANKRD37, LOC284080, B3GNT1, GALNT10, OOSP2, DDX60L, IFIT2, ZNF395, KCNU1, CSN1S2AP, LOC285423,
SLC12A1, CRIM1, MGLL, PPP1R3B, GPBAR1, NDN, HPCAL1, NR2F2, NR1H4, PBLD, SPMIP8, SPEF2, RGS22, ITGA3, RIBC1, BTN3A3, DEGS1, THNSL2, MYL9, ISG15, SYNPO, OR1J2, HCFC1R1, NNMT, MAP3K21,
SYTL2, ADH1A, LINC00862, ALPK2, EIF2AK2, SLC22A5, LOC100129034, AZGP1P1, ZNF83, ODAPH, HCP5, HSD17B6, SLC25A43, YIPF5, HNF1B, PNMA1, FBXL21P, DRAM1, MAOB, MMP24, COL4A2, PLEKHA2, ATP6V0E1, SLC16A4, RNLS,
KIAA1191, OLAH, MSMO1, PVR, NUB1, MMP27, CAAP1, EMX2OS, RBPMS, GYS2, KCTD11, ERAP1, CPEB2, GAL3ST1, PARP12, FBXL5, TRIM22, NOCT, BNIP3L, APBA1, LPCAT1, CD151, AGRN, PIGB, SLC44A3,
ZNF274, HPS5, SLC17A1, ACTN1, RAI14, HSPB8, P3H2, TIMD4, MARCHF2, SLC2A9

Low expression (550):
FOXJ3, GNL3, SNIP1, SERBP1, CNOT10, EIF2B3, PRPF38A, UTP11, UBE4B, MRPL37, NOL9, PHF6, SS18L2, PABPC4, RPL11, MAP3K7, EIF3I, NRDC, PITHD1, SSU72, MTO1, FARSB, AIRIM, PRKDC, GPBP1L1,
ZCCHC17, AK2, SRSF1, PCBP2, MEAF6, TSLIG1, MECR, ATP6V0B, TMED8, C1orf216, PARS2, OMA1, NFYC, RBM15B, NDC1, LZIC, NAA50, YRDC, CENPW, TCEANC2, UQCRC1, PSMG1, IL38, SRBD1, PTP4A2,
SNRNP40, SYNCRIP, LTV1, LYRM2, RPP30, GGT5, RCC1, AKIRIN1, TAF12, WDR62, SLC26A10P, MRPS15, PHF10, MTOR, TSEN2, NCBP1, PGD, SF3B5, PSMB2, SZT2, ODF2, RTN4IP1, EWSR1, GSPT1, TIMM8A,
DNAJC11, HSF2, ERI3, MRTO4, PPIH, OXNAD1, DANCR, GNL2, ATRIP, KDM1A, BEST2, LSM4, PTPN23, FRAT2, RPP14, PDCD2, RBM28, COX7A2, HDAC2, STMN1, GCNT7, RAF1, FIRRM, NUDC, GNB1L,
RPS27A, MIR205, REPS1, POLR3E, PUSL1, EEF1A1, BCKDHB, CCNC, SPAG11B, SKA1, CDK8, CASP8AP2, LDLR, NUFIP1, TCP1, BANP, ARMC8, ITGB3BP, RAD18, TCAIM, SHMT2, PARK7, KPNA6, GDPD2, LIG3,
VRK1, DCP1A, LRP8, ZNF76, NELFCD, TSN, RPL35A, FANCD2, SETD2, EXOSC7, DCAF1, HPCAL4, TPRN, ACTR8, POC1A, TTC22, DKC1, EIF4G3, SLC25A33, RPL4, SLC25A5, SEH1L, TNRC6C, CCL23, ATAD3A,
SFPQ, LSG1, TRA2B, CAPN7, PSME4, NDUFV1, KRI1, MUTYH, KIF15, SLC25A22, MAGOH, ACACA, ELOA, ASF1A, RNF220, SRPK1, SRSF10, GPD1L, SMC4, HNF1A, ZFYVE9, CHTOP, TOMM22, IMPDH2, ACSL6,
ORC1, CSTF3, PTPN11, MAS1L, NECTIN3-AS1, TIMM50, LRIT1, CAMTA1, TOMM6, CCNJ, NOL10, SRRM1, LOC100507564, GABPA, PREP, AGO3, RPS24, HP1BP3, RPF2, AMD1, SMARCC1, RPRML, BCAR4, MFN2, DCAF13,
NUP43, BRME1, USP1, CDC20, SZRD1, AIFM1, FBXO24, GPR173, NCDN, EBNA1BP2, SF3A3, MKRN2, NOC2L, MACO1, RARS2, UBE2DNL, MED23, TMEM151B, TBP, UPK2, NASP, ORC3, PRDM2, USP19, MAD1L1,
SMARCD2, CDCA8, PBRM1, RNGTT, SDHB, QRSL1, KIF22, SPCS1, FBL, LINC00339, PPIL4, CDC40, CCDC174, NUP98, EXOSC3, PA2G4, ZNF770, PQBP1, PRRG3, VHL, CRABP1, LINC02693, ORC2, METTL6, HARBI1,
CCDC77, HNRNPM, RPL14, ARIH2, LST1, PFDN6, PSMB1, COA7, ZNF106, PCMT1, FBXO30, DDX1, EIF4EBP2, MON1A, PRADC1, LRPPRC, CNOT9, LOC100505978, EAF1, CCDC137, DCUN1D1, MRPS9, FIGNL1, PEX3, NEUROG2,
UTP18, DNAJC16, HDAC1, CCDC12, ING5, PIGU, POLR3K, MCRS1, NUP93, BAG2, RPIA, TPH1, PSMD6, USP24, ABCE1, LARS2, DYNC1LI1, SAFB, PKD1L1, UBAP2L, ABCC8, HTATSF1, PEF1, MPC1, LOC100506469,
SNRPF, ABCD3, FBXO5, ZFP36L2, UCHL5, C7orf33, SPTBN2, TMEM69, TMEM201, GNL1, MUC17, ATAD5, HPRT1, CKAP5, PRPF6, ZRANB2, CTPS1, CDC25B, NADK, ATAD2, BRK1, RNFT1, PPP3R1, PHIP, SRM,
MED8, TOP2B, ATP5MJ, NT5DC2, DHX35, SLMAP, PFDN2, NDUFS5, SMIM8, BRCC3, LRRC47, MDC1, KCNJ14, SSB, PPP1R8, TMEM190, FNDC10, PRDX1, LOC401134, RPL22, IFRD2, DHODH, RBBP4, FAM20B, EEIG1,
TRAPPC14, SNRPA, MTFR2, NUP188, GTPBP10, SELENOK, SSR1, C1orf174, DAZAP1, ZNF324, WTAP, POLD2, HNRNPR, YEATS4, DPH5, APPL1, MCM4, EIF3H, RPA2, ATP2B1, NCBP2, PDIK1L, HBS1L, RPRD1B, RRM1,
TXLNA, RPS6, ABCB11, SNRPD1, PHF5A, NET1, COPS3, MRPL3, LMNB2, PTDSS1, SART1, UMPS, PPP1R10, ENOX2, RPS16, NFYA, CSK, TTK, STIMATE, PNRC2, KIF2C, INPP5B, LARP4, ARHGAP11A, SMIM12,
SETD5, CAD, EYA3, MRPS25, ATG5, EPS15, PLA2G7, NPM1, ALAS1, MOCS3, GABRR1, ATG7, ARPC5L, TYR, CMPK1, JAGN1, SLC25A32, FMOD, TRMT112, RPS6KA1, MICOS10, LOC148413, MRPS16, COX7A2L, MRPL30,
UBIAD1, PWP2, CPT2, DFFA, COX7B, RPL30, PPIF, ZFAND1, DUT, UBE2O, RPL13A, CMA1, S100A8, EIF4A3, XPO1, USP45, STRA13, TMEM61, UQCC5, GGCT, PRDM12, POLA1, SNORA64, RIOX2, PIK3R3,
FOXRED1, CNTRL, NACC1, RRP9, FAU, SCAF4, RAD52, CYC1, ZDHHC18, RNASE7, CDC6, PDE12, LOC644794, BORA, MRPL11, HDAC4, AKR7A2, MCM7, TPX2, METTL3, ARID1B, STARD7, ATPAF1, MRPL18, SYNC,
DNMT1, ZUP1, PPAT, SNRK, RLF, LPA, RPP40, POLR2F, INTS11, LSM7, GMDS, MMACHC, SCRN1, KANK4, CHCHD3, STK26, DPH6, MTF1, AQR, SEC13, CHAF1A, UGGT1, VWA7, PRDX2, BZW2,
SRSF2, IPO13, DDX3X, NCAPD3, SPRYD4, DMAP1, SELENOI, GNPNAT1, MRPL20, BCDIN3D, LHX6, TAF5, SRSF3, LRTOMT, GFM1, STIL, RPS21, NSUN4, EME1, VPREB1, ILF3, MRPS22, ABCF1, AUNIP, FAM163A,
MRPL58, CDC25A, EZH2, THEMIS2, ARIH2OS, ATOH1, ZNF593, PPFIA1, KCNH5, NUP54, SCAF8, PRKAR2A, CACYBP, SRMS, RPL38, IZUMO1, RAD54L2, NOSIP, CLASP2, EIF3L, NR1I3, CHCHD4, PURB, SLC25A38, SRRT

Set: KMRC3
cell line derived from kidney (Cancer Cell Line Encyclopedia)
